Organism: Homo sapiens
Source: Human Phenotype Ontology gene annotations

Genes with this phenotype in their diseases (134):
- ABCD4 (ATP binding cassette subfamily D member 4): methylmalonic acidemia with homocystinuria, type cblJ (OMIM:614857, 1/2)
- ADNP (activity dependent neuroprotector homeobox): Helsmoortel-Van der Aa syndrome (ORPHA:404448, occasional)
- AHDC1 (AT-hook DNA binding motif containing 1): AHDC1-related intellectual disability - obstructive sleep apnea - mild dysmorphism syndrome (OMIM:615829, 1/4)
- ALG14 (ALG14 UDP-N-acetylglucosaminyltransferase subunit): myopathy, epilepsy, and progressive cerebral atrophy (OMIM:619036, 1/5)
- ALG9 (ALG9 alpha-1,2-mannosyltransferase): ALG9-congenital disorder of glycosylation (OMIM:608776, 1/4)
- ALPK3 (alpha kinase 3): cardiomyopathy, familial hypertrophic 27 (OMIM:618052, 1/1)
- AMER1 (APC membrane recruitment protein 1): osteopathia striata with cranial sclerosis (OMIM:300373)
- AMMECR1 (AMMECR nuclear protein 1): midface hypoplasia, hearing impairment, elliptocytosis, and nephrocalcinosis (OMIM:300990, 1/2)
- ARCN1 (archain 1 coat protein complex I subunit delta): short stature, rhizomelic, with microcephaly, micrognathia, and developmental delay (OMIM:617164)
- ARHGEF2 (Rho/Rac guanine nucleotide exchange factor 2): neurodevelopmental disorder with midbrain and hindbrain malformations (OMIM:617523, 1/2)
- ASH1L (ASH1 like histone lysine methyltransferase): intellectual developmental disorder, autosomal dominant 52 (OMIM:617796, 1/1)
- ASXL1 (ASXL transcriptional regulator 1): Bohring-Opitz syndrome (OMIM:605039)
- B3GLCT (beta 3-glucosyltransferase): Peters plus syndrome (ORPHA:709, occasional); Peters plus syndrome (OMIM:261540)
- BCL11A (BCL11 transcription factor A): 2p15p16.1 microdeletion syndrome (ORPHA:261349, frequent)
- BRAF (B-Raf proto-oncogene, serine/threonine kinase): LEOPARD syndrome 3 (OMIM:613707, 1/1); Noonan syndrome (ORPHA:648, very frequent); Noonan syndrome 1 (OMIM:163950, 37/107)
- CACHD1 (cache domain containing 1): Davis-Wells syndrome (OMIM:621566, 1/1)
- CBL (Cbl proto-oncogene): Noonan syndrome (ORPHA:648, very frequent); CBL-related disorder (OMIM:613563)
- CDH11 (cadherin 11): Elsahy-Waters syndrome (OMIM:211380, 1/1)
- CDK13 (cyclin dependent kinase 13): congenital heart defects, dysmorphic facial features, and intellectual developmental disorder (OMIM:617360, 2/7)
- CERT1 (ceramide transporter 1): intellectual disability, autosomal dominant 34 (OMIM:616351, 1/3)
- CHD7 (chromodomain helicase DNA binding protein 7): Normosmic congenital hypogonadotropic hypogonadism (ORPHA:432, very frequent)
- CHST3 (carbohydrate sulfotransferase 3): spondyloepiphyseal dysplasia with congenital joint dislocations (OMIM:143095)
- CILK1 (ciliogenesis associated kinase 1): endocrine-cerebro-osteodysplasia syndrome (OMIM:612651, 1/6)
- COG1 (component of oligomeric golgi complex 1): COG1-congenital disorder of glycosylation (OMIM:611209, 1/2)
- COX7B (cytochrome c oxidase subunit 7B): linear skin defects with multiple congenital anomalies 2 (OMIM:300887, occasional)
- CPT2 (carnitine palmitoyltransferase 2): carnitine palmitoyl transferase II deficiency, neonatal form (OMIM:608836)
- CSPP1 (centrosome and spindle pole associated protein 1): Joubert syndrome with Jeune asphyxiating thoracic dystrophy (ORPHA:397715, occasional)
- DHCR7 (7-dehydrocholesterol reductase): Smith-Lemli-Opitz syndrome (ORPHA:818, frequent)
- DLK1 (delta like non-canonical Notch ligand 1): Kagami-Ogata syndrome due to paternal uniparental disomy of chromosome 14 (ORPHA:96334, occasional)
- DUSP6 (dual specificity phosphatase 6): Normosmic congenital hypogonadotropic hypogonadism (ORPHA:432, very frequent)
- EED (embryonic ectoderm development): Cohen-Gibson syndrome (OMIM:617561, 1/1)
- EMX2 (empty spiracles homeobox 2): Normosmic congenital hypogonadotropic hypogonadism (ORPHA:432, very frequent)
- ERCC6 (ERCC excision repair 6, chromatin remodeling factor): cerebrooculofacioskeletal syndrome 1 (OMIM:214150)
- ERMARD (ER membrane associated RNA degradation): 6q terminal deletion syndrome (ORPHA:75857, occasional)
- EXOC2 (exocyst complex component 2): neurodevelopmental disorder with dysmorphic facies and cerebellar hypoplasia (OMIM:619306, 1/3)
- EXTL3 (exostosin like glycosyltransferase 3): immunoskeletal dysplasia with neurodevelopmental abnormalities (OMIM:617425, 1/3)
- FGF17 (fibroblast growth factor 17): Normosmic congenital hypogonadotropic hypogonadism (ORPHA:432, very frequent)
- FGF8 (fibroblast growth factor 8): Normosmic congenital hypogonadotropic hypogonadism (ORPHA:432, very frequent)
- FGFR1 (fibroblast growth factor receptor 1): Normosmic congenital hypogonadotropic hypogonadism (ORPHA:432, very frequent)
- FGFR2 (fibroblast growth factor receptor 2): Apert syndrome (OMIM:101200, 1/2)
- FRAS1 (Fraser extracellular matrix complex subunit 1): Fraser syndrome (ORPHA:2052, occasional); Fraser syndrome 1 (OMIM:219000)
- FREM2 (FRAS1 related extracellular matrix 2): Fraser syndrome (ORPHA:2052, occasional)
- GATA4 (GATA binding protein 4): 8p23.1 microdeletion syndrome (ORPHA:251071, frequent)
- GNB2 (G protein subunit beta 2): neurodevelopmental disorder with hypotonia and dysmorphic facies (OMIM:619503, 1/12)
- GNPTAB (N-acetylglucosamine-1-phosphate transferase subunits alpha and beta): mucolipidosis type II (OMIM:252500)
- GNRH1 (gonadotropin releasing hormone 1): Normosmic congenital hypogonadotropic hypogonadism (ORPHA:432, very frequent)
- GNRHR (gonadotropin releasing hormone receptor): Normosmic congenital hypogonadotropic hypogonadism (ORPHA:432, very frequent)
- GPC3 (glypican 3): Simpson-Golabi-Behmel syndrome type 1 (OMIM:312870, 1/1)
- GRIP1 (glutamate receptor interacting protein 1): Fraser syndrome (ORPHA:2052, occasional)
- HDAC4 (histone deacetylase 4): 2q37 microdeletion syndrome (ORPHA:1001, frequent)
- HNRNPK (heterogeneous nuclear ribonucleoprotein K): Au-Kline syndrome (OMIM:616580, 1/2)
- HS6ST1 (heparan sulfate 6-O-sulfotransferase 1): Normosmic congenital hypogonadotropic hypogonadism (ORPHA:432, very frequent)
- IBA57 (iron-sulfur cluster assembly factor IBA57): multiple mitochondrial dysfunctions syndrome 3 (OMIM:615330, 1/2)
- IDH1 (isocitrate dehydrogenase (NADP(+)) 1): Metaphyseal chondromatosis with D-2-hydroxyglutaric aciduria (ORPHA:99646, occasional)
- IGF1R (insulin like growth factor 1 receptor): Growth delay due to insulin-like growth factor I resistance (ORPHA:73273, frequent); growth delay due to insulin-like growth factor I resistance (OMIM:270450, 1/4)
- INTU (inturned planar cell polarity protein): short-rib thoracic dysplasia 20 with polydactyly (OMIM:617925)
- KANSL1 (KAT8 regulatory NSL complex subunit 1): Koolen-de Vries syndrome (OMIM:610443)
- KAT6A (lysine acetyltransferase 6A): autosomal dominant intellectual disability-craniofacial anomalies-cardiac defects syndrome (OMIM:616268, 5/5)
- KATNB1 (katanin regulatory subunit B1): lissencephaly 6 with microcephaly (OMIM:616212, 1/5)
- KIAA0586 (KIAA0586): Joubert syndrome with Jeune asphyxiating thoracic dystrophy (ORPHA:397715, occasional)
- KIFBP (kinesin family binding protein): Goldberg-Shprintzen syndrome (OMIM:609460)
- KISS1 (KiSS-1 metastasis suppressor): Normosmic congenital hypogonadotropic hypogonadism (ORPHA:432, very frequent)
- KISS1R (KISS1 receptor): Normosmic congenital hypogonadotropic hypogonadism (ORPHA:432, very frequent)
- KNSTRN (kinetochore localized astrin (SPAG5) binding protein): Combined immunodeficiency with facio-oculo-skeletal anomalies (ORPHA:221139, frequent)
- KRAS (KRas proto-oncogene, GTPase): Noonan syndrome (ORPHA:648, very frequent)
- LAMA5 (laminin subunit alpha 5): bent bone dysplasia syndrome 2 (OMIM:620076, 2/3)
- LBR (lamin B receptor): regressive spondylometaphyseal dysplasia (OMIM:618019, 1/2)
- LZTR1 (leucine zipper like post translational regulator 1): Noonan syndrome (ORPHA:648, very frequent); Noonan syndrome 2 (OMIM:605275, 3/20)
- MAB21L1 (mab-21 like 1): cerebellar, ocular, craniofacial, and genital syndrome (OMIM:618479); Cerebello-oculo-facio-genital syndrome (ORPHA:495875, occasional)
- MADD (MAP kinase activating death domain): deeah syndrome (OMIM:619004, 1/12)
- MAP2K1 (mitogen-activated protein kinase kinase 1): Noonan syndrome 1 (OMIM:163950, 37/107)
- MAPRE2 (microtubule associated protein RP/EB family member 2): skin creases, congenital symmetric circumferential, 2 (OMIM:616734, 1/4)
- MEG3 (maternally expressed 3): Kagami-Ogata syndrome due to paternal uniparental disomy of chromosome 14 (ORPHA:96334, occasional)
- MEGF8 (multiple EGF like domains 8): MEGF8-related Carpenter syndrome (OMIM:614976, 4/5)
- MGAT2 (alpha-1,6-mannosyl-glycoprotein 2-beta-N-acetylglucosaminyltransferase): MGAT2-congenital disorder of glycosylation (OMIM:212066, 2/3)
- MRAS (muscle RAS oncogene homolog): Noonan syndrome (ORPHA:648, very frequent)
- MSL2 (MSL complex subunit 2): Karayol-Borroto-Haghshenas neurodevelopmental syndrome (OMIM:620985, 2/25)
- NECTIN1 (nectin cell adhesion molecule 1): Cleft lip/palate-ectodermal dysplasia syndrome (ORPHA:3253, frequent)
- NF1 (neurofibromin 1): 17q11 microdeletion syndrome (ORPHA:97685, very rare)
- NHLH2 (nescient helix-loop-helix 2): Normosmic congenital hypogonadotropic hypogonadism (ORPHA:432, very frequent)
- NRAS (NRAS proto-oncogene, GTPase): Noonan syndrome (ORPHA:648, very frequent)
- NSD2 (nuclear receptor binding SET domain protein 2): Rauch-Steindl syndrome (OMIM:619695, 1/1)
- NSMF (NMDA receptor synaptonuclear signaling and neuronal migration factor): Normosmic congenital hypogonadotropic hypogonadism (ORPHA:432, very frequent)
- NUP188 (nucleoporin 188): sandestig-stefanova syndrome (OMIM:618804, 2/2)
- PACS1 (phosphofurin acidic cluster sorting protein 1): Schuurs-Hoeijmakers syndrome (OMIM:615009); Schuurs-Hoeijmakers syndrome (ORPHA:329224, occasional)
- PIGN (phosphatidylinositol glycan anchor biosynthesis class N): Fryns syndrome (ORPHA:2059, frequent)
- PIK3CD (phosphatidylinositol-4,5-bisphosphate 3-kinase catalytic subunit delta): Combined immunodeficiency with facio-oculo-skeletal anomalies (ORPHA:221139, frequent)
- PPP1CB (protein phosphatase 1 catalytic subunit beta): Noonan syndrome-like disorder with loose anagen hair 2 (OMIM:617506, 1/1)
- PROK2 (prokineticin 2): Normosmic congenital hypogonadotropic hypogonadism (ORPHA:432, very frequent)
- PROKR2 (prokineticin receptor 2): Normosmic congenital hypogonadotropic hypogonadism (ORPHA:432, very frequent)
- PSAT1 (phosphoserine aminotransferase 1): Neu-Laxova syndrome 2 (OMIM:616038, 3/7)
- PTPN11 (protein tyrosine phosphatase non-receptor type 11): Noonan syndrome (ORPHA:648, very frequent); Noonan syndrome 1 (OMIM:163950, 37/107)
- RAB18 (RAB18, member RAS oncogene family): Warburg micro syndrome 3 (OMIM:614222)
- RAF1 (Raf-1 proto-oncogene, serine/threonine kinase): Noonan syndrome (ORPHA:648, very frequent)
- RASA2 (RAS p21 protein activator 2): Noonan syndrome (ORPHA:648, very frequent)
- REL (REL proto-oncogene, NF-kB subunit): 2p15p16.1 microdeletion syndrome (ORPHA:261349, frequent)
- RIPK4 (receptor interacting serine/threonine kinase 4): Bartsocas-Papas syndrome 1 (OMIM:263650, 3/4)
- RIT1 (Ras like without CAAX 1): Noonan syndrome (ORPHA:648, very frequent)
- RPL17 (ribosomal protein L17): Diamond-Blackfan anemia 22 (OMIM:621262, 1/10)
- RRAS (RAS related): Noonan syndrome (ORPHA:648, very frequent)
- RRAS2 (RAS related 2): Noonan syndrome (ORPHA:648, very frequent)
- RTL1 (retrotransposon Gag like 1): Kagami-Ogata syndrome due to paternal uniparental disomy of chromosome 14 (ORPHA:96334, occasional)
- SMARCA2 (SWI/SNF related BAF chromatin remodeling complex subunit ATPase 2): Nicolaides-Baraitser syndrome (ORPHA:3051, frequent)
- SMPD4 (sphingomyelin phosphodiesterase 4): neurodevelopmental disorder with microcephaly, arthrogryposis, and structural brain anomalies (OMIM:618622, 1/21)
- SMS (spermine synthase): X-linked intellectual disability, Snyder type (ORPHA:3063, very rare); intellectual developmental disorder, X-linked, syndromic, Snyder-Robinson type (OMIM:309583, 2/2)
- SOS1 (SOS Ras/Rac guanine nucleotide exchange factor 1): Noonan syndrome (ORPHA:648, very frequent); Noonan syndrome 4 (OMIM:610733, 1/1)
- SOS2 (SOS Ras/Rho guanine nucleotide exchange factor 2): Noonan syndrome (ORPHA:648, very frequent)
- SPIN4 (spindlin family member 4): Lui-Jee-Baron syndrome (OMIM:301114, 1/1)
- SPRED2 (sprouty related EVH1 domain containing 2): Noonan syndrome (ORPHA:648, very frequent)
- SPRY4 (sprouty RTK signaling antagonist 4): Normosmic congenital hypogonadotropic hypogonadism (ORPHA:432, very frequent)
- SRY (sex determining region Y): 45,X/46,XY mixed gonadal dysgenesis (ORPHA:1772, occasional)
- TAC3 (tachykinin precursor 3): Normosmic congenital hypogonadotropic hypogonadism (ORPHA:432, very frequent)
- TACR3 (tachykinin receptor 3): Normosmic congenital hypogonadotropic hypogonadism (ORPHA:432, very frequent)
- TAF4 (TATA-box binding protein associated factor 4): intellectual developmental disorder, autosomal dominant 73 (OMIM:620450, 1/1)
- TBL1XR1 (TBL1X/Y related 1): Pierpont syndrome (ORPHA:487825, frequent); Pierpont syndrome (OMIM:602342, 14/15)
- TFAP2A (transcription factor AP-2 alpha): branchiooculofacial syndrome (OMIM:113620)
- TIMM50 (translocase of inner mitochondrial membrane 50): 3-methylglutaconic aciduria type 9 (OMIM:617698, 1/1)
- TMCO1 (transmembrane and coiled-coil domains 1): craniofacial dysmorphism, skeletal anomalies, and impaired intellectual development 1 (OMIM:213980)
- TMEM94 (transmembrane protein 94): intellectual developmental disorder with cardiac defects and dysmorphic facies (OMIM:618316, 2/10)
- TOGARAM1 (TOG array regulator of axonemal microtubules 1): Joubert syndrome 37 (OMIM:619185, 2/5)
- TP63 (tumor protein p63): ADULT syndrome (OMIM:103285)
- TRAF7 (TNF receptor associated factor 7): cardiac, facial, and digital anomalies with developmental delay (OMIM:618164, 5/7)
- TSHZ3 (teashirt zinc finger homeobox 3): 19q13.11 microdeletion syndrome (ORPHA:217346, frequent)
- TTC5 (tetratricopeptide repeat domain 5): neurodevelopmental disorder with cerebral atrophy and variable facial dysmorphism (OMIM:619244, 3/6)
- TUBB (tubulin beta class I): skin creases, congenital symmetric circumferential, 1 (OMIM:156610, 2/3)
- UBE2A (ubiquitin conjugating enzyme E2 A): intellectual developmental disorder, X-linked, syndromic, Nascimento type (OMIM:300860, 7/8); X-linked intellectual disability, Nascimento type (ORPHA:163956, frequent)
- WASF1 (WASP family member 1): neurodevelopmental disorder with absent language and variable seizures (OMIM:618707, 2/4)
- WDR11 (WD repeat domain 11): Normosmic congenital hypogonadotropic hypogonadism (ORPHA:432, very frequent)
- WDR37 (WD repeat domain 37): neurooculocardiogenitourinary syndrome (OMIM:618652, 3/5)
- WLS (Wnt ligand secretion mediator): Zaki syndrome (OMIM:619648, 4/8)
- WSB2 (WD repeat and SOCS box containing 2): Luo-Agrawal neurodevelopmental syndrome (OMIM:621552, 1/5)
- XPO1 (exportin 1): 2p15p16.1 microdeletion syndrome (ORPHA:261349, frequent)
- ZC4H2 (zinc finger C4H2-type containing): Wieacker-Wolff syndrome, female-restricted (OMIM:301041)
- ZNF148 (zinc finger protein 148): global developmental delay, absent or hypoplastic corpus callosum, and dysmorphic facies (OMIM:617260, 1/4)

Genes in whose patients this phenotype was looked for and not seen (1):
- KRAS : Noonan syndrome 3 (OMIM:609942, 0/7)

Phenotype: Wide intermamillary distance
A larger than usual distance between the left and right nipple.
Identifier: HP:0006610
Synonyms: Wide-spaced nipples; Widely spaced nipples; Widely-spaced nipples
Parent terms: is a Abnormal intermamillary distance
